GO1900006 positive regulation of dendrite development
Homo sapiens, miEAA, miRWalk GO mature

microRNAs (12):
hsa-let-7b-5p, hsa-miR-1-3p, hsa-miR-130b-3p, hsa-miR-192-5p, hsa-miR-19b-3p, hsa-miR-215-5p, hsa-miR-22-3p, hsa-miR-30b-5p, hsa-miR-335-5p, hsa-miR-342-3p, hsa-miR-34a-5p, hsa-miR-93-5p
